Organism: Macaca mulatta
Source: Gene Ontology annotations
Aspect: molecular function
Evidence codes: IEA electronic annotation

Genes annotated directly (2):
- PDGFRB: enables, IEA
- PDGFRL: enables, IEA

Further genes annotated to more specific terms (1):
PDGFRA

GO term: platelet-derived growth factor receptor activity
Combining with platelet-derived growth factor receptor ligand and transmitting the signal across the plasma membrane to initiate a change in cell activity.
Identifier: GO:0005017
Synonyms: PDGF receptor activity; PDGF-activated receptor activity; PDGFR activity; platelet-derived growth factor-activated receptor activity
Parent terms: is a transmembrane receptor protein tyrosine kinase activity
Child terms with annotated genes: platelet-derived growth factor alpha-receptor activity (1); platelet-derived growth factor beta-receptor activity (1)
